# POU3F3 (POU class 3 homeobox 3)

Organism: Homo sapiens
Source: ChEA3 tissue library, lung
Content: genes co-expressed with the factor in samples of this tissue

Co-expressed genes (300):
AC019178.3, OR4G11P, PROP1, RP11-191L9.5, RP11-290L1.6, LLNLF-136C3.1, SLC25A6P1, RP1-142F18.2, GSTA10P, DPPA5, OR52E3P, REXO1L8P, GPR45, U40455.1, MED15P6, DUSP8P2, NF1P7, VN1R87P, CYP1D1P, AC008694.3, DUSP8P1, PCDH8P1, ACTR3BP6, TMEM252, RP5-837O21.2,
THAP12P6, TNRC18P3, RP11-54D18.2, POU4F2, TGM6, DUX4L9, RP11-417L14.1, RP11-1223D19.5, SLC22A7, RP11-333A23.2, RLIMP2, CCDC179, NLRP4, PRAMEF33, SPDYE7P, RS1, SH2D7, PLEKHG7, GARIN1B, GAPDHP52, MEIOSIN, RP4-791K14.2, SPATA31D1, UCP3, NOXRED1,
HAO2, RPL23AP35, TRAF6P1, GABRA1, OR7E37P, LHFPL3, ENPP7, AC026369.1, RP11-159K7.1, PRODH2, AC060834.2, ANKRD20A9P, PURG, NAA11, KCNS2, MTCO1P24, MTND4P20, R3HDM2P2, GDF5-AS1, PHB1P9, HS3ST4, TUBAL3, RBBP8P1, TRDN, RP11-350E12.5,
AC026271.5, ANKRD34A, FOXI2, UPP2, AC096664.1, RP11-15K19.2, SLC16A11, AFF2, DPEP3, CCKBR, CHRD, MYO16, MYL11, EPHA6, STAR, CDC42P6, SETP22, IFNL3P1, PFN4, PMEL, DUX4, GDF7, MEIG1, NTNG2, RP1-296G17.3,
ADAMTS18, UCN3, GS1-309P15.4, GJA3, RP11-329N22.2, AC009487.6, LMOD2, RD3, CLEC6A, AC004019.10, OR7E148P, RP11-885B4.2, MAFA, KRTAP4-16, DLX3, GAD2, TNFRSF17, KLF15, EXOC3L4, SLITRK2, ZNF837, RFX6, PROCA1, ARK2C, RP5-928E24.4,
FZD10, HS3ST3B1, OPRL1, ERLIN2, PCBD2, PNCK, AICDA, MDGA2, SUCLG2P4, GPR3, SKOR2, NOVA1, AC008686.1, WDR87, RP11-321N4.5, TBR1, RP11-252A24.2, AC112198.1, FLRT1, RPS2P45, RIPPLY3, POM121L9P, VSX1, VSIG8, PAK5,
PHACTR3, AC004386.4, OTOA, RASA4B, RP11-638L3.4, CLEC12B, ADPRHL1, IBA57, BCL10, PPIAL4G, PHF21B, ABC7-42418200C9.1, CRB1, CTD-2062F14.2, FIGNL2, RP13-608F4.5, NANOGP1, FAM110D, ANGPT4, DPF1, RAB26, ADCYAP1R1, YBX1P10, MICA, AC092638.2,
UBE3D, KB-1980E6.2, BSN, SKIDA1, MESP2, CRIPT, ZNF48, FOXB1, ADRB1, ASIC4, AQR, NR1H4, SYCP3, RP11-333E13.4, MIR9-1HG, STRN3, SYT12, GAN, MOBP, ZNF969P, CSPG5, TMPRSS11B, CCL16, RP11-175B9.3, OAZ3,
ATP8A2, AC083899.1, DCAKD, SNX18P12, CFAP251, STK32B, AC074141.3, FAM180B, VXN, AFMID, NRG2, NAIF1, HINT3, CXXC4, LMNTD1, ZNF492, DSTNP1, BLTP3A, TAF1D, RPLP0P2, PXYLP1, DLX6, KDM3B, FAM197Y8, SENP2,
MSX1, OR8B5P, BNIP3P37, C16orf95, TCEANC, RP11-977G19.10, SP8, FIS1, CELF5, DNAJB5P1, FUT2, EXOSC6, NOVA2, TEX2, NPAS3, BRSK2, TRMT9B, TERF2, USP27X, ACTG1P14, JPH3, TP53AIP1, PSD4, FOXO3B, ZNF688,
FOXD2, XKR6, TUSC1, INCA1, SGPL1, PROSER3, ALG14, TMEM107, SORCS1, CTC-479C5.12, SHLD3, LASP1NB, TMEM41A, FANCD2, CSKMT, NIFKP4, RP11-624J6.2, CDKL1, MRO, PEAK3, RPS3AP46, CH17-64J14.4, ADRB3, SFI1, ZNF582,
GXYLT2, SLC6A10P, HNF1B, OSTM1, SCLY, SRARP, MAS1, NDUFB1, ALKBH2, DGKI, ZNF66, KLHL25, GRIA4, RUNX2, TTI2, FBXO46, ITGAD, GCM1, LMX1B, METTL27, CCNDBP1, EMCN, RP11-628J14.1, KCNJ16, OLA1P2
